# positive regulation of cardiac epithelial to mesenchymal transition

Organism: Bos taurus
Source: Gene Ontology annotations
Aspect: biological process
Evidence codes: ISS sequence or structural similarity

Any process that starts or increases the rate, frequency or extent of cardiac epithelial to mesenchymal transition, a transition where a cardiac epithelial cell loses apical/basolateral polarity, severs intercellular adhesive junctions, degrades basement membrane components and becomes a migratory mesenchymal cell.

Genes annotated directly (1):
- EMP2 (epithelial membrane protein 2): involved in, ISS

Further genes annotated to more specific terms (2):
ENG, TWIST1

Identifier: GO:0062043
Parent terms: is a positive regulation of epithelial to mesenchymal transition; is a regulation of cardiac epithelial to mesenchymal transition
Regulates: positively regulates cardiac epithelial to mesenchymal transition
Child terms with annotated genes: positive regulation of endocardial cushion to mesenchymal transition (1); positive regulation of epithelial to mesenchymal transition involved in endocardial cushion formation (1)
